negative regulation of pre-miRNA processing
Xenopus tropicalis, Gene Ontology annotations

Any process that stops, prevents or reduces the frequency, rate or extent of pre-microRNA processing.

Identifier: GO:2000632
Synonyms: negative regulation of miRNA maturation; negative regulation of pre-microRNA processing
Parent terms: is a negative regulation of miRNA processing; is a regulation of pre-miRNA processing
Regulates: negatively regulates pre-miRNA processing
Aspect: biological process
Evidence codes: IBA biological aspect of ancestor

Genes annotated directly (1):
- bcdin3d (BCDIN3 domain containing RNA methyltransfease): involved in, IBA
